# NR2E1 (nuclear receptor subfamily 2 group E member 1)

Organism: Homo sapiens
Source: ChEA3 tissue library, retina
Content: genes co-expressed with the factor in samples of this tissue

Co-expressed genes (300):
SORCS1, MAB21L1, SOX2, ZNF662, NWD2, NCAM1, LRRN3, AIF1L, CUX2, ARHGEF26, DENND11, GTF2IRD2B, MOB3B, STON1, ZNF248, MYB, TMTC2, SATB1, PTPRO, SRGAP3, ASCL1, DTX4, PTPRD, HEYL, RNF144A,
FBXW7, DCLK2, NEUROG2, ADGRL2, C2CD5, PLPPR1, PAX6, STOX2, MEIS1, THSD7A, MAGI1, CASTOR3P, MTERF2, LGR4, CELF2, PRDM13, KMT5B, ZFP62, BHLHE22, ZNF84, MAPK8, SORCS2, ZSWIM5, NES, SSBP2,
ZNF608, PURG, GPM6A, PTPRZ1, SENP7, RIMS3, PLCH1, ARHGAP21, TRIM24, TMTC4, ZNF704, JAKMIP2, RBM4B, GLI3, GRIA4, CSRNP3, CLVS1, SEMA6A, LRRTM2, CXXC4, SLC25A27, ZHX2, PLXNC1, NSG2, KIDINS220,
ILDR2, MVB12B, FAM184B, CLK1, GRIA1, ZNF596, ADGRA1, WDR19, RBM5, SULT1C4, ZNF300, CEP41, TOP2B, EPM2AIP1, FZD5, CYP4F25P, HECTD2, P2RY1, KLHL7, ZNF354C, USP47, CTD-2195M15.1, RCBTB2, ZNF117, LHX9,
PTF1A, GRIA2, TIA1, TRIB2, CREBZF, EPC2, ZNF385D, TFDP2, ZKSCAN7, RORB, CADM3, KIT, DMTF1, GTF2IP1, FAM110B, CRB1, DPY19L2, ZNF454, KCNMB4, DCLK1, ZNF3, FGF9, ZNF22, FEZF2, TTC14,
P2RY12, RNF146, ADGRL3, PAN3, NRCAM, TRIM71, CNR1, CRIP3, RP11-480N24.4, ADGRB3, KANSL3, FOXN4, BCHE, SF3B1, ZEB2, TOX, MAEL, WDR48, VASH2, MTERF4, FYN, ZBTB10, SLC4A8, SCN3A, RP11-488L18.6,
ENKUR, SCN2A, RFX3, SOX4, AGO4, RIPOR2, GRIP1, PCDH8, SYT11, TRIM67, MEX3A, ZNF300P1, SNRPGP10, C11orf87, KDM3B, MEGF10, CREB1, PKIA, ANGPTL1, ZSCAN26, ZBED5, KDR, ADAM1A, VSX2, TRDMT1,
CXCR4, ERV3-1, EPHB2, MARCKS, KLF12, DACH1, PNISR, CLASP2, ZNF502, PTPRG, PTCH1, RGS8, TNKS, RP11-798K23.5, PHIP, POGZ, CCDC88A, KIF5C, TTC21B, CGN, RP11-248C1.3, TFAP2B, BACH2, ZNF641, C3orf70,
PPIEL, CASD1, NKTR, OGA, GRM3, LSM11, GRIN3A, YTHDC1, LZTFL1, KIAA0408, POU3F2, CHD7, INPP5F, B3GALT2, ADHFE1, PSD2, CCNA1, RIMKLB, FABP7, SNCAIP, FXYD6, TSTD2, CDH20, CCDC14, EPC1,
DLL1, C9orf72, TMEM178A, AC009963.3, SYT6, LRRTM3, CACNA2D2, ZNF10, ASTN1, AF186192.5, RNPC3, COL2A1, RP3-403A15.5, EPHA5, ZNF189, NBEA, MPPED2, PCM1, MRPL9P1, CAMK4, ELF2, ZIC2, CRBN, GATB, PCDHB15,
TEKT2, RP11-213G2.5, ZNF140, CTNND2, PGAP1, EFS, RASSF4, PTMA, TAC1, CRACD, ZNF512, SAMTOR, MSL2, MED28, B3GALNT1, PROKR1, TOX3, RP11-3B12.4, NAALAD2, SLC35E2B, STAG1, ADAMTS18, GTF2IP4, PCGF3, ANKRD20A2P,
SLCO5A1, METTL3, REPS1, FGFBP3, AP4B1, RSBN1, PCMTD1, TRIM13, ID4, KALRN, CNTRL, SECISBP2, FNBP1L, AGAP4, LANCL2, ZDHHC17, RNF38, LY6H, ABAT, SESTD1, CLK4, PDE7A, HNRNPDL, RALYL, CYP2C8
